# primary autosomal recessive microcephaly 31

Organism: Homo sapiens
Source: Rat Genome Database disease ontology annotations
Evidence codes: IAGP association of genotype and phenotype

A primary autosomal recessive microcephaly that is characterized by progressive small head circumference and poor overall postnatal growth and that has material basis in homozygous mutation in the CDK4 gene on chromosome 12q14.

Genes annotated directly (1):
- CDK4 (cyclin dependent kinase 4): IAGP from OMIM; IAGP from ClinVar PMID:17576681; IAGP from ClinVar PMID:25741868; 1 more

Identifier: DOID:0051074
Synonyms: MCPH31
Parent terms: is a autosomal recessive primary microcephaly
